microRNA set: SRD5A1
Species: Homo sapiens
Database: miEAA, miRTarBase mature

microRNAs (59):
- hsa-miR-1206
- hsa-miR-1233-5p
- hsa-miR-1266-3p
- hsa-miR-1470
- hsa-miR-148a-5p
- hsa-miR-1827
- hsa-miR-192-5p
- hsa-miR-205-5p
- hsa-miR-2116-5p
- hsa-miR-215-5p
- hsa-miR-219a-2-3p
- hsa-miR-22-5p
- hsa-miR-26b-3p
- hsa-miR-28-5p
- hsa-miR-298
- hsa-miR-30c-1-3p
- hsa-miR-30c-2-3p
- hsa-miR-3139
- hsa-miR-3664-5p
- hsa-miR-3929
- hsa-miR-412-3p
- hsa-miR-4287
- hsa-miR-4478
- hsa-miR-4481
- hsa-miR-4649-3p
- hsa-miR-4667-3p
- hsa-miR-4677-5p
- hsa-miR-4685-3p
- hsa-miR-4691-5p
- hsa-miR-4745-5p
- hsa-miR-4797-5p
- hsa-miR-485-5p
- hsa-miR-5088-3p
- hsa-miR-516a-3p
- hsa-miR-516b-3p
- hsa-miR-5193
- hsa-miR-5690
- hsa-miR-660-3p
- hsa-miR-665
- hsa-miR-6729-3p
- hsa-miR-6731-5p
- hsa-miR-6746-5p
- hsa-miR-6749-3p
- hsa-miR-6754-3p
- hsa-miR-6771-5p
- hsa-miR-6778-5p
- hsa-miR-6788-5p
- hsa-miR-6792-3p
- hsa-miR-6793-3p
- hsa-miR-6837-3p
- hsa-miR-6853-3p
- hsa-miR-6878-5p
- hsa-miR-6884-5p
- hsa-miR-708-5p
- hsa-miR-7160-5p
- hsa-miR-7162-5p
- hsa-miR-759
- hsa-miR-7977
- hsa-miR-8085
